Phenotype: Broad columella
Species: Homo sapiens
Database: Human Phenotype Ontology gene annotations
Description: Increased width of the columella.
Identifier: HP:0010761
Synonyms: Columella, broad; Columella, wide; Fullness of columella; Increased width of columella
Parent terms: is a Abnormal columella morphology

Genes with this phenotype in their diseases (15):
- ALX4 (ALX homeobox 4): frontonasal dysplasia with alopecia and genital anomaly (OMIM:613451, 1/2)
- ATP6V1E1 (ATPase H+ transporting V1 subunit E1): autosomal recessive cutis laxa type 2C (OMIM:617402)
- CKAP2L (cytoskeleton associated protein 2L): Filippi syndrome (ORPHA:3255, frequent)
- CWC27 (CWC27 spliceosome associated cyclophilin): metaphyseal chondrodysplasia-retinitis pigmentosa syndrome (OMIM:250410); Brachydactyly-short stature-retinitis pigmentosa syndrome (ORPHA:166035, occasional)
- EXOSC2 (exosome component 2): retinitis pigmentosa-hearing loss-premature aging-short stature-facial dysmorphism syndrome (OMIM:617763, 3/3)
- FLI1 (Fli-1 proto-oncogene, ETS transcription factor): Jacobsen syndrome (ORPHA:2308, frequent)
- GJA1 (gap junction protein alpha 1): Oculodentodigital dysplasia (ORPHA:2710, very frequent)
- H4C5 (H4 clustered histone 5): Tessadori-Van Haaften neurodevelopmental syndrome 3 (OMIM:619950, 1/17)
- HDAC4 (histone deacetylase 4): 2q37 microdeletion syndrome (ORPHA:1001, frequent)
- PIK3C2A (phosphatidylinositol-4-phosphate 3-kinase catalytic subunit type 2 alpha): oculocerebrodental syndrome (OMIM:618440, 3/6); Oculoskeletodental syndrome (ORPHA:557003, occasional)
- PPP1R21 (protein phosphatase 1 regulatory subunit 21): neurodevelopmental disorder with hypotonia, facial dysmorphism, and brain abnormalities (OMIM:619383, 3/3)
- RDH11 (retinol dehydrogenase 11): Retinitis pigmentosa-juvenile cataract-short stature-intellectual disability syndrome (ORPHA:436245, frequent)
- RPS6KA3 (ribosomal protein S6 kinase A3): Coffin-Lowry syndrome (OMIM:303600, 1/1)
- TSHZ3 (teashirt zinc finger homeobox 3): 19q13.11 microdeletion syndrome (ORPHA:217346, frequent)
- ZSWIM6 (zinc finger SWIM-type containing 6): neurodevelopmental disorder with movement abnormalities, abnormal gait, and autistic features (OMIM:617865)
